Organism: Sus scrofa
Source: Gene Ontology annotations
Aspect: biological process
Evidence codes: IBA biological aspect of ancestor; IEA electronic annotation; IMP mutant phenotype

Genes annotated directly (3):
- LDLR (low density lipoprotein receptor): involved in, IMP (occurs in endothelial blood brain barrier; occurs in high-density lipoprotein particle) PMID:15140193
- SCARB1 (scavenger receptor class B member 1): involved in, IMP (occurs in endothelial blood brain barrier; occurs in high-density lipoprotein particle) PMID:15140193
- USO1 (USO1 vesicle transport factor): involved in, IBA

Genes annotated directly: involved in, IEA (4):
- AGER (advanced glycosylation end-product specific receptor)
- MFSD2A (MFSD2 lysolipid transporter A, lysophospholipid)
- VPS35 (VPS35 retromer complex component)
- RAB17 (RAB17, member RAS oncogene family)

Further genes annotated to more specific terms (3):
- LRPAP1 (LDL receptor related protein associated protein 1)
- RAB11A (RAB11A, member RAS oncogene family)
- RAB5A (RAB5A, member RAS oncogene family)

GO term: transcytosis
The directed movement of endocytosed material through the cell and its exocytosis from the plasma membrane at the opposite side.
Identifier: GO:0045056
Parent terms: is a vesicle-mediated transport; is a multicellular organismal process
Child terms with annotated genes: immunoglobulin transcytosis in epithelial cells (1); amyloid-beta clearance by transcytosis (3)
